TE-12
Homo sapiens, Harmonizome dataset GDSC Cell Line Gene Expression Profiles

Set type: cell line
Association: gene-cell line associations by differential expression of gene across cell lines
Measurement: gene expression by microarray

High expression (219):
KRT1, VPS39, KLK13, PRKY, SEMA6D, PAX9, FOXN1, PAK6, DKFZP586I1420, MMP13, KCNK7, DUOX1, CLDN8, REEP4, NOD1, HCAR3, TP53TG1, KLF13, LY6D, MMP12, DSC3, PLCD1, SLC1A3, ATP12A, TTBK2,
SLC52A1, CPT2, SUN1, RXRA, RAPGEFL1, PAPOLG, GATAD1, GUCY2D, ABCC5, SPATA7, EPHX2, LPCAT4, DUOX2, GDPD2, SRD5A1, PLA2G4B, PLA2R1, MAPKBP1, GNB5, OLFML2A, ARHGEF4, NFS1, KRT10, FN3KRP, NDRG3,
FDXR, ARAP1, KRT4, CLIP2, GMPR2, POLR3E, LGALS7, STON1, OSBPL2, CDH8, NYNRIN, JUNB, UBAC1, DGKA, ADCY7, CLK3, FOSB, BARX2, KATNIP, STX16, DHRS1, PLCH2, BAIAP2, SH3BP1, NCOA3,
USP8, PGLYRP4, TNFRSF25, MORC3, COL17A1, EDN2, TLX1, DHTKD1, KLK11, RNF111, TKFC, MRPS31, MFAP1, ALAD, GABRE, S1PR5, STARD5, AQP3, MATCAP2, CELSR2, REL, EPPK1, GAA, KLK8, PDZD2,
CPNE1, GSTT1, DNAJC17, KIAA0513, SLC25A28, DYNC2H1, KLF5, KTN1, CA2, TBL1Y, WNT6, SPG11, POLR2J2, IL18, KRT13, PTK6, BCAM, ATP1B3, CEL, WNT4, KRT9, SIRT7, SDHAP1, SLC12A5, KLF10,
SPRR1B, HR, AQR, GLUD1, ZNF750, FBRS, ZNF277, NR4A1, TACC2, LCMT1, MOSPD3, ZNF16, EDEM2, ELMO3, DSG3, KIAA1661, HOXC13, PLD2, EDAR, PPP1R26, KRT5, FOXF2, IGFBP6, SS18L1, POM121,
VPS13D, GAL3ST4, MUC4, DLG3, TCFL5, NXPE4, ALDH3A1, HECTD3, ABCD4, SHMT1, FGFR3, CTNNBIP1, HOXD10, BMP7, A4GALT, UBE3A, COBLL1, INPP1, ZNF44, SLC27A3, NIPBL, DNAJC4, PI4KA, MMP1, EGR3,
TP63, ZNF250, POU2F3, FOS, FAM168A, ZKSCAN1, CCDC25, LAMA5, DRC4, LRRC8E, DENND4C, NUDT2, TGM1, RCE1, USP53, ARIH1, PTPRZ1, RNF39, PATJ, DOC2A, CBR1, CMKLR2, DEFB1, KIF13A, RIN1,
IGBP1, SERPINB13, HSPB3, KCTD9, ZNF12, NPEPL1, FABP4, TNNI2, TNNT3, EPHB3, IL17RA, TNRC6B, SOWAHC, CROT, PANK4, NRIP2, ITGB1BP2, ANGPTL3, PKP1

Low expression (125):
EEF1E1, G3BP1, MTCH2, NOP16, HNRNPAB, ZNF22, BYSL, CTPS1, URB2, LPIN1, UQCRQ, EPRS1, ZNF207, ANXA6, SKP1, PAK1IP1, SPHK2, SLC2A3P1, ETV5, NCAM1, STRA6, MARF1, UBE2J1, ZNF587, HEMK2,
COX7A2L, NME3, GOSR2, SLC39A9, NHP2, NME1, TTC1, PANK3, QTMAN, FHIT, CENPU, TIMM10B, CYB561D2, LOC440895, HSPA9, RHAG, PMM2, NPM1, YARS1, ATOX1, TRA2B, ZNF701, SRSF3, CCDC86, AMD1,
NLK, RCL1, PLCL2, H2AC14, SLC25A22, SACS, ANK2, DKC1, FEM1C, GMPPB, SNF8, B4GALT7, TGOLN2, DDX3X, UBE2N, PAPOLA, TSEN2, USP14, TBX10, IARS1, PTP4A2, TSG101, PDCD11, PUM3, CYFIP2,
DIMT1, PCP4, MED7, LY96, PPIF, RBM3, GSPT1, NOP56, TMEM33, TRDMT1, PTGDS, ABHD14A, POLR3K, AGFG1, HNRNPA0, PIP4K2A, TARDBP, MAT2A, KCNJ5, UBIAD1, NDUFB3, SYNCRIP, GTPBP2, SETMAR, CA5BP1,
LARP1, SEC61A1, WDR62, DCT, TUBA3C, VLDLR, RASA3, OXSR1, RPH3AL, PLCB4, KIF1A, LPIN2, SLC16A4, PAM16, GAMT, STAB2, ABCF1, SIRPA, LUZP2, ADAMTS9, SCN1A, NOVA1, SNRPB, AGPAT3, UBE2B
